cell population proliferation (GO:0008283)
Rattus norvegicus, miEAA, GO Annotations indirect mature

microRNAs (51):
- rno-let-7a-5p
- rno-let-7d-3p
- rno-miR-1-3p
- rno-miR-101a-3p
- rno-miR-106b-5p
- rno-miR-124-3p
- rno-miR-127-3p
- rno-miR-132-3p
- rno-miR-144-3p
- rno-miR-145-5p
- rno-miR-146a-5p
- rno-miR-150-5p
- rno-miR-15b-5p
- rno-miR-16-5p
- rno-miR-17-5p
- rno-miR-181a-5p
- rno-miR-182
- rno-miR-18a-5p
- rno-miR-193b-3p
- rno-miR-200a-3p
- rno-miR-200b-3p
- rno-miR-200c-3p
- rno-miR-203a-3p
- rno-miR-206-3p
- rno-miR-21-3p
- rno-miR-21-5p
- rno-miR-212-3p
- rno-miR-214-3p
- rno-miR-216a-5p
- rno-miR-26a-5p
- rno-miR-26b-5p
- rno-miR-27a-5p
- rno-miR-290
- rno-miR-29a-3p
- rno-miR-29b-3p
- rno-miR-29c-3p
- rno-miR-30a-5p
- rno-miR-30b-5p
- rno-miR-30c-5p
- rno-miR-30e-5p
- rno-miR-31a-5p
- rno-miR-320-3p
- rno-miR-322-5p
- rno-miR-34a-3p
- rno-miR-34a-5p
- rno-miR-351-5p
- rno-miR-375-3p
- rno-miR-429
- rno-miR-503-5p
- rno-miR-93-5p
- rno-miR-98-5p
